U4 snRNP
Mus musculus, Gene Ontology annotations

A ribonucleoprotein complex that contains small nuclear RNA U4, a heptameric ring of Sm proteins, as well as several proteins that are unique to the U4 snRNP, most of which remain associated with the U4 snRNA both while the U4 snRNP is free or assembled into the U4/U6 snRNP or into a series of spliceosomal complexes.

Identifier: GO:0005687
Synonyms: snRNP U4
Parent terms: is a spliceosomal snRNP complex
Aspect: cellular component
Evidence codes: IBA biological aspect of ancestor; IEA electronic annotation; ISO sequence orthology; ISS sequence or structural similarity

Genes annotated directly (10):
- Ddx39b (DEAD box helicase 39b): part of, IEA; ISO
- Prpf31 (pre-mRNA processing factor 31): part of, IBA; IEA; ISO
- Snrpb (small nuclear ribonucleoprotein B): part of, ISS; IBA; IEA; ISO
- Snrpd1 (small nuclear ribonucleoprotein D1): part of, ISS; IBA; ISO
- Snrpd2 (small nuclear ribonucleoprotein D2): part of, ISS; IEA; ISO
- Snrpd3 (small nuclear ribonucleoprotein D3): part of, ISS; IBA; IEA; ISO
- Snrpe (small nuclear ribonucleoprotein E): part of, ISS; IBA; ISO
- Snrpf (small nuclear ribonucleoprotein polypeptide F): part of, ISS; ISO
- Snrpg (small nuclear ribonucleoprotein polypeptide G): part of, ISS; IBA; ISO
- Snrpn (small nuclear ribonucleoprotein N): part of, IBA

Genes annotated directly: part of, IEA (38):
- Gm22005 (predicted gene, 22005)
- Gm22106 (predicted gene, 22106)
- Gm22116 (predicted gene, 22116)
- Gm22122 (predicted gene, 22122)
- Gm22249 (predicted gene, 22249)
- Gm22479 (predicted gene, 22479)
- Gm22717 (predicted gene, 22717)
- Gm22720 (predicted gene, 22720)
- Gm22956 (predicted gene, 22956)
- Gm22985 (predicted gene, 22985)
- Gm23214 (predicted gene, 23214)
- Gm23429 (predicted gene, 23429)
- Gm23459 (predicted gene, 23459)
- Gm24141 (predicted gene, 24141)
- Gm24256 (predicted gene, 24256)
- Gm24265 (predicted gene, 24265)
- Gm24407 (predicted gene, 24407)
- Gm24459 (predicted gene, 24459)
- Gm24594 (predicted gene, 24594)
- Gm24635 (predicted gene, 24635)
- Gm24695 (predicted gene, 24695)
- Gm25102 (predicted gene, 25102)
- Gm25104 (predicted gene, 25104)
- Gm25131 (predicted gene, 25131)
- Gm25135 (predicted gene, 25135)
- Gm25176 (predicted gene, 25176)
- Gm25177 (predicted gene, 25177)
- Gm25179 (predicted gene, 25179)
- Gm25270 (predicted gene, 25270)
- Gm25279 (predicted gene, 25279)
- Gm25284 (predicted gene, 25284)
- Gm25289 (predicted gene, 25289)
- Gm25806 (predicted gene, 25806)
- Gm25899 (predicted gene, 25899)
- Gm25995 (predicted gene, 25995)
- Gm26254 (predicted gene, 26254)
- Gm26425 (predicted gene, 26425)
- Gm26478 (predicted gene, 26478)
